GO term: defense response to fungus
Species: Rattus norvegicus
Database: Gene Ontology annotations
Description: Reactions triggered in response to the presence of a fungus that act to protect the cell or organism.
Identifier: GO:0050832
Synonyms: defence response to fungi; defence response to fungus; defense response to fungi
Parent terms: is a defense response; is a response to fungus
Child terms with annotated genes: antifungal humoral response (3); antifungal innate immune response (15); neutrophil-mediated killing of fungus (5)
Aspect: biological process
Evidence codes: IDA direct assay; IEA electronic annotation; IEP expression pattern; ISO sequence orthology; ISS sequence or structural similarity

Genes annotated directly (9):
- Hrg (histidine-rich glycoprotein): involved in, ISS; ISO
- Hrgl1 (histidine-rich glycoprotein like 1): involved in, ISS; ISO
- Il17rc (interleukin 17 receptor C): involved in, IEA; ISO
- Jagn1 (jagunal vesicle mediated transporter 1): involved in, ISS; IEA; ISO
- Mpo (myeloperoxidase): acts upstream of or within, ISO | involved in, IEA
- Nlrp10 (NLR family, pyrin domain containing 10): involved in, IEA; ISO
- RT1-Bb (RT1 class II, locus Bb): involved in, IEP PMID:20377877
- Tgfb1 (transforming growth factor, beta 1): involved in, IDA PMID:16272332
- Zbp1 (Z-DNA binding protein 1): involved in, ISS; ISO

Genes annotated directly: involved in, ISO (8):
- Defb4 (defensin beta 4)
- Il17a (interleukin 17A)
- Defb5 (defensin beta 5)
- Il17ra (interleukin 17 receptor A)
- Tslp (thymic stromal lymphopoietin)
- Clec4a (C-type lectin domain family 4, member A)
- Gpr15lg (G protein-coupled receptor 15 ligand)
- Cotl1 (coactosin-like F-actin binding protein 1)

Genes annotated directly: acts upstream of or within, ISO (7):
- Clec1a (C-type lectin domain family 1, member A)
- Ctsg (cathepsin G)
- Elane (elastase, neutrophil expressed)
- Hamp (hepcidin antimicrobial peptide)
- Ncf1 (neutrophil cytosolic factor 1)
- Pik3cd (phosphatidylinositol-4,5-bisphosphate 3-kinase, catalytic subunit delta)
- Spon2 (spondin 2)

Further genes annotated to more specific terms (16):
- Myo1f (myosin IF)
- Clec4d (C-type lectin domain family 4, member D)
- Rarres2 (retinoic acid receptor responder 2)
- Il36rn (interleukin 36 receptor antagonist)
- Card9 (caspase recruitment domain family, member 9)
- Bcl10 (BCL10, immune signaling adaptor)
- Plcg2 (phospholipase C, gamma 2)
- Clec4b2 (C-type lectin domain family 4, member B2)
- Clec4e (C-type lectin domain family 4, member E)
- Fam3a (FAM3 metabolism regulating signaling molecule A)
- Clec7a (C-type lectin domain containing 7A)
- Arg1 (arginase 1)
- Cxcl1 (C-X-C motif chemokine ligand 1)
- Clec4a3 (C-type lectin domain family 4, member A3)
- Defb44 (defensin beta 44)
- Cx3cr1 (C-X3-C motif chemokine receptor 1)
